Set: Hereditary Autosomal Dominant Spastic Paraplegia
Species: Homo sapiens
Database: Harmonizome dataset DisGeNET Gene-Disease Associations
Link: https://www.disgenet.org/browser/0/1/0/C0751602
Set type: disease
Association: gene-disease associations curated from genetic association studies
Measurement: genetic association by data aggregation from genome-wide association and other genetic association studies

Genes (25):
- PNPLA6 (patatin like domain 6, lysophospholipase)
- KIF1B (kinesin family member 1B)
- REEP1 (receptor accessory protein 1)
- NIPA1 (NIPA magnesium transporter 1)
- PPP2R2B (protein phosphatase 2 regulatory subunit Bbeta)
- DYRK3 (dual specificity tyrosine phosphorylation regulated kinase 3)
- ITPR1 (inositol 1,4,5-trisphosphate receptor type 1)
- SPG7 (SPG7 matrix AAA peptidase subunit, paraplegin)
- TECPR2 (tectonin beta-propeller repeat containing 2)
- GNL3L (G protein nucleolar 3 like)
- WASHC5 (WASH complex subunit 5)
- IFRD1 (interferon related developmental regulator 1)
- KIF1A (kinesin family member 1A)
- ATL1 (atlastin GTPase 1)
- PQBP1 (polyglutamine binding protein 1)
- ALDH18A1 (aldehyde dehydrogenase 18 family member A1)
- IK (IK cytokine)
- RTN2 (reticulon 2)
- SPAST (spastin)
- CYP7B1 (cytochrome P450 family 7 subfamily B member 1)
- MAD2L1BP (MAD2L1 binding protein)
- MFN2 (mitofusin 2)
- KIF5A (kinesin family member 5A)
- PRKCG (protein kinase C gamma)
- HSPD1 (heat shock protein family D (Hsp60) member 1)
